Organism: Mus musculus
Source: SMPDB, Enrichment Map gene sets
Note: members projected from human orthologs

Genes (11):
- Cyp11b1 (cytochrome P450, family 11, subfamily b, polypeptide 1)
- Cyp21a1 (cytochrome P450, family 21, subfamily a, polypeptide 1)
- Hsd11b1 (hydroxysteroid 11-beta dehydrogenase 1)
- Akr1c6 (aldo-keto reductase family 1, member C6)
- Akr1d1 (aldo-keto reductase family 1, member D1)
- Hsd3b1 (hydroxy-delta-5-steroid dehydrogenase, 3 beta- and steroid delta-isomerase 1)
- Cyp11a1 (cytochrome P450, family 11, subfamily a, polypeptide 1)
- Cyp11b2 (cytochrome P450, family 11, subfamily b, polypeptide 2)
- Cyp17a1 (cytochrome P450, family 17, subfamily a, polypeptide 1)
- Hsd3b6 (hydroxy-delta-5-steroid dehydrogenase, 3 beta- and steroid delta-isomerase 6)
- Hsd11b2 (hydroxysteroid 11-beta dehydrogenase 2)

Pathway: Adrenal Hyperplasia Type 5 or Congenital Adrenal Hyperplasia Due to 17 alpha-Hydroxylase Deficiency
Identifier: SMP0000372
